Set: GOMF_CYTOSKELETON_NUCLEAR_MEMBRANE_ANCHOR_ACTIVITY
Species: Mus musculus
Database: MSigDB 2026.2.Mm, GO molecular function
Description: cytoskeleton-nuclear membrane anchor activity
Exact source: GO:0140444

Members (5):
- Akap6 (A kinase anchor protein 6)
- Sun1 (Sad1 and UNC84 domain containing 1)
- Sun2 (Sad1 and UNC84 domain containing 2)
- Syne1 (spectrin repeat containing, nuclear envelope 1)
- Syne2 (spectrin repeat containing, nuclear envelope 2)
